# abnormal peyer's patch morphology

Organism: Mus musculus (genes given as human orthologs)
Source: Harmonizome dataset MPO Gene-Phenotype Associations
Set type: phenotype
Association: gene-phenotype associations from phenotyping studies of knockout mice
Measurement: association by various assays depending on phenotype

any structural anomaly of the protruding lymphoid tissue located on the mucosa of the small intestine that is composed of densely packed B cell follicles (Mammalian Phenotype Ontology, MP_0000696)

Genes (76):
NKX2-3, TP53, FAS, NFKB2, IL2RG, RELB, RAG2, TNFSF11, GCSAM, CCR6, AGR2, BCL3, RORC, SOCS1, NOD2, MADCAM1, SPIB, CACNB4, PTPN6, BCL6, PTPN22, NFKB1, RIGI, TNFRSF1A, TCIRG1,
TOX, PYCARD, IGKC, CD79B, CA6, GFRA1, NFKBIA, PRKCD, POU2AF1, TNFRSF13B, PTEN, LYN, MIR155, MAP3K14, ITGA4, LTBR, CYLD, SHARPIN, IRAK3, FOXP3, CTNNB1, TNFRSF11A, CXCL13, CXCR5, RGS1,
ID2, DOCK2, TNF, SASH3, CCR7, TGFB1, LTB, TNIP1, JAK3, CBFB, POLM, IKZF1, ITGB7, IGHM, NLRP6, LTA, STK4, ICOS, IL7, PRKDC, SPPL2A, PIK3CD, FOXN1, RUNX1, IL7R,
PRKCZ

Link: http://www.informatics.jax.org/searches/Phat.cgi?id=MP:0000696
